ML234 Analog
Homo sapiens, Probes & Drugs

Targets (10):
- TP53 (tumor protein p53): biochemical pActivity 4.85
- ALDH1A1 (aldehyde dehydrogenase 1 family member A1): biochemical pActivity 4.5
- LMNA (lamin A/C): biochemical pActivity 4.95
- NPC1 (NPC intracellular cholesterol transporter 1): biochemical pActivity 6.2
- MEN1 (menin 1): biochemical pActivity 5.85
- HPGD (15-hydroxyprostaglandin dehydrogenase): biochemical pActivity 4.5
- HSD17B10 (hydroxysteroid 17-beta dehydrogenase 10): biochemical pActivity 4.4
- RAB9A (RAB9A, member RAS oncogene family): biochemical pActivity 6.4
- KMT2A (lysine methyltransferase 2A): biochemical pActivity 5.85
- IMPA1 (inositol monophosphatase 1): biochemical pActivity 4.55
